microRNA set: RP5-821D11.7
Species: Homo sapiens
Database: miEAA, NPInter mature

microRNAs (9):
hsa-miR-744-3p, hsa-miR-3118, hsa-miR-551a, hsa-miR-185-3p, hsa-miR-4306, hsa-miR-382-5p, hsa-miR-4644, hsa-miR-140-3p, hsa-miR-551b-5p
